Organism: Mus musculus
Source: Gene Ontology annotations
Aspect: cellular component
Evidence codes: IBA biological aspect of ancestor; IEA electronic annotation; ISO sequence orthology; ISS sequence or structural similarity

Genes annotated directly (5):
- Ccsap (centriole, cilia and spindle associated protein): located in, ISS; IEA; ISO
- Dynlt3 (dynein light chain Tctex-type 3): located in, ISO; IEA
- Kif18a (kinesin family member 18A): is active in, IBA
- Kif18b (kinesin family member 18B): is active in, IBA
- Numa1 (nuclear mitotic apparatus protein 1): located in, ISS; IEA; ISO

Further genes annotated to more specific terms (3):
- Mapre1 (microtubule-associated protein, RP/EB family, member 1)
- Mapre3 (microtubule-associated protein, RP/EB family, member 3)
- Misp

GO term: mitotic spindle astral microtubule
Any of the mitotic spindle microtubules that radiate in all directions from the spindle poles and are thought to contribute to the forces that separate the poles and position them in relation to the rest of the cell.
Identifier: GO:0061673
Parent terms: is a astral microtubule; part of mitotic spindle
Child terms with annotated genes: mitotic spindle astral microtubule end (3)
